Organism: Homo sapiens
Source: miEAA, NPInter mature

microRNAs (19):
hsa-miR-1257, hsa-miR-1323, hsa-miR-145-3p, hsa-miR-2052, hsa-miR-3128, hsa-miR-3143, hsa-miR-3163, hsa-miR-3166, hsa-miR-3194-5p, hsa-miR-340-3p, hsa-miR-345-5p, hsa-miR-489-3p, hsa-miR-495-3p, hsa-miR-514a-3p, hsa-miR-514b-3p, hsa-miR-543, hsa-miR-548c-3p, hsa-miR-624-3p, hsa-miR-656-3p

microRNA set: F11R
